Transcription factor: ZXDB (zinc finger X-linked duplicated B)
Species: Homo sapiens
Database: ChEA3 tissue library, liver
Content: genes co-expressed with the factor in samples of this tissue

Co-expressed genes (300):
OTULIN EGLN1 SPATA46 PTPN11 TRIM35 EGFR IGLV3-26 MYO1E ERGIC1 TMEM123 MAP7 NLRP2B DUSP16 LONRF3 KIF21A MEGF9 PALM2AKAP2 LNX2 DENND5B PTGES3P5 AJUBA MID2 LRRC8A PROSER2 CLPTM1L
APOBEC4 FADS1 MED14 PALS1 SETD7 SOD2 HSD3B7 DAG1 TMEM178B ABHD2 GDA PIK3C2B SEC24A WNT10B DLAT LMTK2 ABLIM3 UBQLN1 SPIN3 DIP2B TP53BP2 FEM1C PLS3 FOLR1 MYO5B
FAM47E-STBD1 NAV2 BIRC3 AKR1C2 IRAK2 CTC-295J13.3 CCN5 WSB2 CYP2C18 HNRNPA1P38 DIAPH1 TEAD1 JPH3 ABLIM1 COBL PRELID3BP5 SPINK13 MBTPS2 KCNJ18 ART1 ICE1 CLIP1 MFSD12 IBTK RETREG1
PPP2CB AKR1C1 CRTC3 WWC2 CHST9 EEF1A2 BEGAIN FP325317.1 STBD1 HSPA9 VSIG10 USP47 SLC25A43 LONP2 FOXN1 GLP2R HACD2 ABCC2 USP9X PASD1 SLC39A14 SMC1A RP11-565P22.6 C1orf226 ARHGAP42P2
CCDC50 DUSP3 EFR3A KPNA7 USP38 GNA13 SQOR PPTC7 SLC49A4 SFMBT1 IPO7 CLDN1 APOB KIF1B GBE1 PARP4 SOWAHC NOTCH2 MTOR SH3GL2 GPS2P2 ERRFI1 JADE3 TRPC5 SPINK5
OXCT2 RP11-424M22.1 ELL2 UBQLN2 TP53INP1 NSUN2 BLTP3B MTRR TWF1 AC016717.1 KIAA1671 SPSB1 STOM AQP3 PAK2 ALPI LPIN2 CDK5RAP2 NKD2 SLC7A5 LACTB PTGR1 ARFGEF2 HOXC13 SPTBN1
EIF4G1 OSBPL9 TEX36 OR2Z1 RP11-15E1.6 YES1 OR51C1 SORBS1 RPL7P3 RDX DOK4 TNFSF11 PVR C5orf24 SLC16A6 HMX3 OFD1P2Y CTPS1 SPMAP2 CPS1 RP5-836E8.1 PAPSS2 MOCOS PPM1L ABTB2
OR51B4 FAM107B HUWE1 PDCD6IP IGF2R COA7 SETP6 PHLPP2 UGDH ARL5B CNTN3 NTN1 RAPGEF1 NIPA1 HOXC11 RP11-622C24.1 TENT5A CTD-2287O16.3 FOXL2 CTD-2228K2.2 PKP2 RAD23B WASHC4 ARHGEF34P OFD1P1Y
RP11-736N17.9 RNF182 RRAS2 SPTAN1 LGR4 RP11-451F20.1 SUPT16HP1 ENTR1 NYAP2 NKX2-8 RPS23P8 PEX26 UBA1 CEBPG HCN2 AK4P3 MATCAP2 DHRS7 SELENOI CALHM3 MN1 KIF26A NCR3LG1 SLC30A1 NUP160
CLDN12 IGFL1P1 HOXA13 PTP4A1 HABP2 SLC2A3P1 RP1-258N20.3 PRKAR2A CD55 YWHAG THUMPD3P1 GAPDHP54 FBXL16 EIF1P4 PARP1 WDR3 ARHGEF18 MID1IP1 AFG2B KIAA1549 KIF1C LPGAT1 MYO1B RP11-462L8.2 NOCT
XIAP RP3-352A20.1 SETSIP RP11-157J24.1 ARHGEF35 VPS37A RFFL MARS2 CCT5 CCDC166 CHM EIF2S3 GPR157 EDEM1 WWC1 AC096949.1 TBX15 GRIA3 ARHGEF5 RP11-126O22.8 TNIP1 FOXE1 DSP MAN2A1 SLC7A2
AQP7P2 SLC5A5 TNFAIP1 CNN2P3 URB1 NUB1 AP1G1 FHIP2A CRK PIEZO2 TMEM215 SERPINA3 SERPINB8 TRIP13 HNRNPA1P33 SLC20A2 TEP1 WASL AGPS H6PD ZNF123P PPP1R15B TCP11L1 RP11-78H18.2 KLHL15
